autosomal dominant intellectual developmental disorder 71 with behavioral abnormalities
Homo sapiens, Alliance of Genome Resources disease annotations

An autosomal dominant intellectual developmental disorder characterized by global developmental delay with hypotonia, speech delay, and variably impaired cognitive development that has material basis in heterozygous mutation in the RFX7 gene on chromosome 15q21.

Identifier: DOID:0061044
Synonyms: autosomal dominant intellectual developmental disorder 71; MRD71
Parent terms: is a autosomal dominant intellectual developmental disorder
Evidence codes: IAGP association of genotype and phenotype

Associated genes (1):
- RFX7 (regulatory factor X7): implicated, IAGP
